Phenotype: abnormal urinary bladder neck morphology
Species: Mus musculus
Database: Mouse Genome Informatics, Mammalian Phenotype annotations of single-gene genotypes
Description: any structural anomaly of the constricted portion of the urinary bladder, formed by the meeting of its inferolateral surfaces proximal to the opening of the urethra
Identifier: MP:0011784
Synonyms: abnormal cervix vesicae morphology; abnormal collum vesicae morphology; abnormal vesical neck morphology
Parent terms: is a abnormal urinary bladder morphology

Genes whose perturbation gives this phenotype (1):
- Htr3a (5-hydroxytryptamine (serotonin) receptor 3A): Htr3a<tm1Ckn>/Htr3a<tm1Ckn> PMID:15201326
